Organism: Homo sapiens
Source: Harmonizome dataset GO Biological Process Annotations 2025
Set type: biological process
Association: gene-biological process associations from curated gene annotations
Measurement: association by literature curation

Genes (18):
ADAM12, ADAMTS15, ADAMTS5, ADGRB3, CACNA1H, CD81, CD9, DOCK1, DOCK2, DOCK5, ERVFRD-1, ERVW-1, ITGB1, KCNH1, LOC107985101, MYMK, NANOS1, PTGFRN

Gene list: myoblast fusion
A process in which non-proliferating myoblasts fuse to existing fibers or to myotubes to form new fibers. A myoblast is a mononucleate cell type that, by fusion with other myoblasts, gives rise to the myotubes that eventually develop into skeletal muscle fibers. (Gene Ontology, GO_0007520)
Link: http://amigo.geneontology.org/amigo/term/GO:0007520
